Gene set: Adenomatous Polyps
Species: Homo sapiens
Database: Harmonizome dataset DisGeNET Gene-Disease Associations
Link: https://www.disgenet.org/browser/0/1/0/C0206677
Set type: disease
Association: gene-disease associations curated from genetic association studies
Measurement: genetic association by data aggregation from genome-wide association and other genetic association studies

Genes (113):
- ABCC1 (ATP binding cassette subfamily C member 1 (ABCC1 blood group))
- ABCG2 (ATP binding cassette subfamily G member 2 (JR blood group))
- ADH1C (alcohol dehydrogenase 1C (class I), gamma polypeptide)
- ADIPOQ (adiponectin, C1Q and collagen domain containing)
- ALDH1A1 (aldehyde dehydrogenase 1 family member A1)
- ALDOB (aldolase, fructose-bisphosphate B)
- ALOX5 (arachidonate 5-lipoxygenase)
- APC (APC regulator of Wnt signaling pathway)
- BAAT (bile acid-CoA:amino acid N-acyltransferase)
- BCL10 (BCL10 immune signaling adaptor)
- BCL2 (BCL2 apoptosis regulator)
- BCL2L1 (BCL2 like 1)
- CALR (calreticulin)
- CBS (cystathionine beta-synthase)
- CCDC66 (coiled-coil domain containing 66)
- CD28 (CD28 molecule)
- CD44 (CD44 molecule (IN blood group))
- CDKN2A (cyclin dependent kinase inhibitor 2A)
- CDX2 (caudal type homeobox 2)
- CFLAR (CASP8 and FADD like apoptosis regulator)
- CSNK1D (casein kinase 1 delta)
- CTNNB1 (catenin beta 1)
- CUL1 (cullin 1)
- CUL2 (cullin 2)
- CX3CR1 (C-X3-C motif chemokine receptor 1)
- CXCL8 (C-X-C motif chemokine ligand 8)
- DCLK1 (doublecortin like kinase 1)
- DEFA5 (defensin alpha 5)
- DHFR (dihydrofolate reductase)
- DNMT3B (DNA methyltransferase 3 beta)
- EIF3A (eukaryotic translation initiation factor 3 subunit A)
- ERBB2 (erb-b2 receptor tyrosine kinase 2)
- ERCC2 (ERCC excision repair 2, TFIIH core complex helicase subunit)
- ERCC5 (ERCC excision repair 5, endonuclease)
- ESR1 (estrogen receptor 1)
- ESR2 (estrogen receptor 2)
- FLT4 (fms related receptor tyrosine kinase 4)
- FOLH1 (folate hydrolase 1)
- FOXP3 (forkhead box P3)
- GDF15 (growth differentiation factor 15)
- GPA33 (glycoprotein A33)
- HIC1 (HIC ZBTB transcriptional repressor 1)
- HIF1A (hypoxia inducible factor 1 subunit alpha)
- IGF1 (insulin like growth factor 1)
- IGF1R (insulin like growth factor 1 receptor)
- IGF2 (insulin like growth factor 2)
- IL10 (interleukin 10)
- IL23A (interleukin 23 subunit alpha)
- IL23R (interleukin 23 receptor)
- KDR (kinase insert domain receptor)
- KRAS (KRas proto-oncogene, GTPase)
- LEP (leptin)
- MARCKSL1 (MARCKS like 1)
- MFAP5 (microfibril associated protein 5)
- MGMT (O-6-methylguanine-DNA methyltransferase)
- MLH1 (mutL homolog 1)
- MMP13 (matrix metallopeptidase 13)
- MMP14 (matrix metallopeptidase 14)
- MMP2 (matrix metallopeptidase 2)
- MMP7 (matrix metallopeptidase 7)
- MMP9 (matrix metallopeptidase 9)
- MRC1 (mannose receptor C-type 1)
- MSH6 (mutS homolog 6)
- MSI1 (musashi RNA binding protein 1)
- MT-ATP8 (mitochondrially encoded ATP synthase 8)
- MT-CO1 (mitochondrially encoded cytochrome c oxidase I)
- MTHFR (methylenetetrahydrofolate reductase)
- MTOR (mechanistic target of rapamycin kinase)
- MUC1 (mucin 1, cell surface associated)
- MUC17 (mucin 17, cell surface associated)
- MUC2 (mucin 2, oligomeric mucus/gel-forming)
- MUC3A (mucin 3A, cell surface associated)
- MUC3B (mucin 3B, cell surface associated)
- MUC5AC (mucin 5AC, oligomeric mucus/gel-forming)
- MUC6 (mucin 6, oligomeric mucus/gel-forming (gene/pseudogene))
- MUTYH (mutY DNA glycosylase)
- MYB (MYB proto-oncogene, transcription factor)
- MYC (MYC proto-oncogene, bHLH transcription factor)
- NAT2 (N-acetyltransferase 2)
- NTS (neurotensin)
- PER3 (period circadian regulator 3)
- PLA2G2C (phospholipase A2 group IIC)
- PLG (plasminogen)
- PLK1 (polo like kinase 1)
- POPDC1 (popeye domain cAMP effector 1)
- PTEN (phosphatase and tensin homolog)
- PTGS2 (prostaglandin-endoperoxide synthase 2)
- RASSF1 (Ras association domain family member 1)
- RMC1 (regulator of MON1-CCZ1)
- RPE (ribulose-5-phosphate-3-epimerase)
- SATB1 (SATB homeobox 1)
- SFRP2 (secreted frizzled related protein 2)
- SIRT1 (sirtuin 1)
- SLC10A2 (solute carrier family 10 member 2)
- SLC14A2 (solute carrier family 14 member 2)
- SLC16A4 (solute carrier family 16 member 4)
- SLC26A3 (solute carrier family 26 member 3)
- SRC (SRC proto-oncogene, non-receptor tyrosine kinase)
- SRPX (sushi repeat containing protein X-linked)
- TAS2R38 (taste 2 receptor member 38)
- TGFB1 (transforming growth factor beta 1)
- TIMP1 (TIMP metallopeptidase inhibitor 1)
- TLR9 (toll like receptor 9)
- TP53 (tumor protein p53)
- TRIM21 (tripartite motif containing 21)
- TYMS (thymidylate synthetase)
- UNC5C (unc-5 netrin receptor C)
- UTS2R (urotensin 2 receptor)
- VDR (vitamin D receptor)
- VEGFA (vascular endothelial growth factor A)
- VEGFD (vascular endothelial growth factor D)
- WLS (Wnt ligand secretion mediator)
- ZG16 (zymogen granule protein 16)
